ZRANB1 (Homo sapiens): relations recorded in curated interaction databases (part 2 of 5)

ZRANB1 interacts with DDX18 (BioGRID) [PMID 35944360]; DDX19A (BioGRID) [PMID 35944360]; DDX21 (BioGRID) [PMID 35944360]; DDX23 (BioGRID) [PMID 35944360]; DDX24 (BioGRID) [PMID 35944360]; DDX27 (BioGRID) [PMID 35944360]; DDX28 (BioGRID) [PMID 35944360]; DDX39A (BioGRID) [PMID 35944360]; DDX39B (BioGRID) [PMID 35944360]; DDX3X (BioGRID) [PMID 35944360]; DDX3Y (BioGRID) [PMID 35944360]; DDX41 (BioGRID) [PMID 35944360]; DDX42 (BioGRID) [PMID 35944360]; DDX46 (BioGRID) [PMID 35944360]; DDX47 (BioGRID) [PMID 35944360]; DDX49 (BioGRID) [PMID 35944360]; DDX5 (BioGRID) [PMID 35944360]; DDX52 (BioGRID) [PMID 35944360]; DDX54 (BioGRID) [PMID 35944360]; DDX55 (BioGRID) [PMID 35944360]; DDX56 (BioGRID) [PMID 35944360]; DDX6 (IntAct/BioGRID) [PMID 32296183, 35944360]; DECR1 (BioGRID) [PMID 35944360]; DECR2 (BioGRID) [PMID 35944360]; DEF6 (BioGRID) [PMID 35944360].
ZRANB1 interacts with DEK (BioGRID) [PMID 35944360]; DENND4C (BioGRID) [PMID 35944360]; DENR (BioGRID) [PMID 35944360]; DERA (BioGRID) [PMID 35944360]; DERL2 (BioGRID) [PMID 35944360]; DEUP1 (BioGRID) [PMID 35944360]; DFFA (BioGRID) [PMID 35944360]; DGCR8 (BioGRID) [PMID 35944360]; DGKZ (BioGRID) [PMID 35944360]; DHCR24 (BioGRID) [PMID 35944360]; DHCR7 (BioGRID) [PMID 35944360]; DHFR (BioGRID) [PMID 35944360]; DHPS (BioGRID) [PMID 33853758]; DHRS1 (BioGRID) [PMID 35944360]; DHRS2 (BioGRID) [PMID 35944360]; DHRS4 (BioGRID) [PMID 35944360]; DHRS7B (BioGRID) [PMID 35944360]; DHX15 (BioGRID) [PMID 35944360]; DHX16 (BioGRID) [PMID 35944360]; DHX29 (BioGRID) [PMID 35944360]; DHX30 (BioGRID) [PMID 35944360]; DHX33 (BioGRID) [PMID 35944360]; DHX35 (BioGRID) [PMID 35944360]; DHX36 (BioGRID) [PMID 35944360]; DHX37 (BioGRID) [PMID 33853758, 35944360].
ZRANB1 interacts with DHX38 (BioGRID) [PMID 35944360]; DHX40 (BioGRID) [PMID 35944360]; DHX57 (BioGRID) [PMID 35944360]; DHX8 (BioGRID) [PMID 35944360]; DHX9 (BioGRID) [PMID 35944360]; DIABLO (BioGRID) [PMID 35944360]; DIAPH1 (BioGRID) [PMID 35944360]; DICER1 (BioGRID) [PMID 33853758, 35944360]; DIDO1 (BioGRID) [PMID 35944360]; DIMT1 (BioGRID) [PMID 35944360]; DIP2B (BioGRID) [PMID 35944360]; DIPK2A (BioGRID) [PMID 35944360]; DIS3 (BioGRID) [PMID 35944360]; DISC1 (BioGRID) [PMID 35944360]; DKC1 (BioGRID) [PMID 35944360]; DKK1 (BioGRID) [PMID 35944360]; DLD (BioGRID) [PMID 35944360]; DLG1 (BioGRID) [PMID 35944360]; DLST (BioGRID) [PMID 35944360]; DMAC2 (BioGRID) [PMID 35944360]; DMAP1 (BioGRID) [PMID 35944360]; DMD (BioGRID) [PMID 35944360]; DNAAF10 (BioGRID) [PMID 35944360]; DNAAF5 (BioGRID) [PMID 35944360]; DNAJA1 (BioGRID) [PMID 35944360].
ZRANB1 interacts with DNAJA2 (BioGRID) [PMID 35944360]; DNAJA3 (BioGRID) [PMID 35944360]; DNAJA4 (BioGRID) [PMID 35944360]; DNAJB1 (BioGRID) [PMID 35944360]; DNAJB11 (BioGRID) [PMID 35944360]; DNAJB12 (BioGRID) [PMID 35944360]; DNAJB13 (IntAct/BioGRID) [PMID 32296183]; DNAJB14 (BioGRID) [PMID 35944360]; DNAJB6 (BioGRID) [PMID 35944360]; DNAJC10 (BioGRID) [PMID 35944360]; DNAJC11 (BioGRID) [PMID 35944360]; DNAJC13 (BioGRID) [PMID 35944360]; DNAJC16 (BioGRID) [PMID 35944360]; DNAJC17 (BioGRID) [PMID 35944360]; DNAJC2 (BioGRID) [PMID 35944360]; DNAJC21 (BioGRID) [PMID 35944360]; DNAJC24 (BioGRID) [PMID 35944360]; DNAJC3 (BioGRID) [PMID 35944360]; DNAJC7 (BioGRID) [PMID 35944360]; DNAJC8 (BioGRID) [PMID 35944360]; DNAJC9 (BioGRID) [PMID 35944360]; DNM1L (BioGRID) [PMID 35944360]; DNM2 (BioGRID) [PMID 35944360]; DNMT1 (BioGRID) [PMID 35944360]; DNMT3A (BioGRID) [PMID 35944360].
ZRANB1 interacts with DNPEP (BioGRID) [PMID 35944360]; DNPH1 (BioGRID) [PMID 35944360]; DNTTIP2 (BioGRID) [PMID 35944360]; DOCK1 (BioGRID) [PMID 35944360]; DOCK4 (BioGRID) [PMID 35944360]; DOCK7 (BioGRID) [PMID 35944360]; DPF2 (BioGRID) [PMID 35944360]; DPM1 (BioGRID) [PMID 35944360]; DPP3 (BioGRID) [PMID 35944360]; DPY19L1 (BioGRID) [PMID 35944360]; DPY30 (BioGRID) [PMID 35944360]; DPYSL2 (BioGRID) [PMID 35944360]; DRAP1 (BioGRID) [PMID 35944360]; DRG1 (BioGRID) [PMID 35944360]; DSC1 (BioGRID) [PMID 35944360]; DSG1 (BioGRID) [PMID 35944360]; DSG2 (BioGRID) [PMID 35944360]; DSP (BioGRID) [PMID 35944360]; DST (BioGRID) [PMID 33853758, 35944360]; DSTN (BioGRID) [PMID 35944360]; DTD1 (BioGRID) [PMID 35944360]; DTNB (IntAct/BioGRID) [PMID 32296183]; DTYMK (BioGRID) [PMID 35944360]; DUS1L (BioGRID) [PMID 35944360]; DUS3L (BioGRID) [PMID 35944360].
ZRANB1 interacts with DUSP11 (BioGRID) [PMID 35944360]; DUSP13A (BioGRID) [PMID 32296183]; DUSP13B (IntAct/BioGRID) [PMID 32296183]; DUSP3 (BioGRID) [PMID 35944360]; DUSP9 (BioGRID) [PMID 35944360]; DUT (BioGRID) [PMID 35944360]; DVL2 (BioGRID) [PMID 35944360]; DYNC1H1 (BioGRID) [PMID 35944360]; DYNC1I2 (BioGRID) [PMID 35944360]; DYNC1LI1 (BioGRID) [PMID 35944360]; DYNC2I1 (BioGRID) [PMID 35944360]; DYNLL1 (BioGRID) [PMID 35944360]; DYNLRB1 (BioGRID) [PMID 35944360]; E2F6 (BioGRID) [PMID 35944360]; E2F7 (BioGRID) [PMID 35944360]; EAPP (BioGRID) [PMID 35944360]; EARS2 (BioGRID) [PMID 35944360]; EBNA1BP2 (BioGRID) [PMID 35944360]; ECH1 (BioGRID) [PMID 35944360]; ECHDC1 (BioGRID) [PMID 35944360]; ECHS1 (BioGRID) [PMID 35944360]; ECI1 (BioGRID) [PMID 35944360]; ECI2 (BioGRID) [PMID 33853758, 35944360]; ECM1 (BioGRID) [PMID 35944360]; ECPAS (BioGRID) [PMID 35944360].
ZRANB1 interacts with ECT2 (BioGRID) [PMID 35944360]; EDC3 (BioGRID) [PMID 35944360]; EDC4 (BioGRID) [PMID 35944360]; EDF1 (BioGRID) [PMID 35944360]; EEA1 (BioGRID) [PMID 35944360]; EED (BioGRID) [PMID 35944360]; EEF1A1 (BioGRID) [PMID 35944360]; EEF1B2 (BioGRID) [PMID 35944360]; EEF1D (BioGRID) [PMID 35944360]; EEF1E1 (BioGRID) [PMID 35944360]; EEF1G (BioGRID) [PMID 35944360]; EEF2 (BioGRID) [PMID 35944360]; EEFSEC (BioGRID) [PMID 35944360]; EFHD2 (BioGRID) [PMID 35944360]; EFTUD2 (BioGRID) [PMID 35944360]; EGLN1 (BioGRID) [PMID 35944360]; EHBP1 (BioGRID) [PMID 35944360]; EHD1 (BioGRID) [PMID 35944360]; EHHADH (IntAct/BioGRID) [PMID 32296183, 35944360]; EHMT2 (BioGRID) [PMID 35944360]; EIF1 (BioGRID) [PMID 35944360]; EIF1AD (BioGRID) [PMID 35944360]; EIF1AX (BioGRID) [PMID 35944360]; EIF1AY (BioGRID) [PMID 35944360]; EIF1B (BioGRID) [PMID 35944360].
ZRANB1 interacts with EIF2A (BioGRID) [PMID 35944360]; EIF2AK2 (BioGRID) [PMID 35944360]; EIF2AK3 (BioGRID) [PMID 35944360]; EIF2AK4 (BioGRID) [PMID 35944360]; EIF2B1 (BioGRID) [PMID 35944360]; EIF2B2 (BioGRID) [PMID 35944360]; EIF2B3 (BioGRID) [PMID 35944360]; EIF2B4 (BioGRID) [PMID 35944360]; EIF2B5 (BioGRID) [PMID 35944360]; EIF2D (BioGRID) [PMID 35944360]; EIF2S1 (BioGRID) [PMID 35944360]; EIF2S2 (BioGRID) [PMID 35944360]; EIF2S3 (BioGRID) [PMID 35944360]; EIF3A (BioGRID) [PMID 35944360]; EIF3B (BioGRID) [PMID 35944360]; EIF3C (BioGRID) [PMID 35944360]; EIF3D (IntAct/BioGRID) [PMID 32296183, 35944360]; EIF3E (BioGRID) [PMID 35944360]; EIF3F (BioGRID) [PMID 35944360]; EIF3G (BioGRID) [PMID 35944360]; EIF3H (BioGRID) [PMID 35944360]; EIF3I (BioGRID) [PMID 35944360]; EIF3J (BioGRID) [PMID 35944360]; EIF3K (BioGRID) [PMID 35944360]; EIF3L (BioGRID) [PMID 35944360].
ZRANB1 interacts with EIF3M (BioGRID) [PMID 35944360]; EIF4A1 (BioGRID) [PMID 35944360]; EIF4A3 (BioGRID) [PMID 35944360]; EIF4B (BioGRID) [PMID 35944360]; EIF4E (BioGRID) [PMID 35944360]; EIF4E2 (BioGRID) [PMID 35944360]; EIF4EBP1 (BioGRID) [PMID 35944360]; EIF4EBP2 (BioGRID) [PMID 35944360]; EIF4G1 (BioGRID) [PMID 35944360]; EIF4G2 (BioGRID) [PMID 35944360]; EIF4H (BioGRID) [PMID 35944360]; EIF5 (BioGRID) [PMID 35944360]; EIF5A (BioGRID) [PMID 35944360]; EIF5B (BioGRID) [PMID 35944360]; EIF6 (BioGRID) [PMID 35944360]; EIPR1 (BioGRID) [PMID 35944360]; ELAC2 (BioGRID) [PMID 35944360]; ELAVL1 (BioGRID) [PMID 35944360]; ELF1 (BioGRID) [PMID 35944360]; ELF2 (BioGRID) [PMID 35944360]; ELL (BioGRID) [PMID 35944360]; ELMO2 (BioGRID) [PMID 35944360]; ELOA (BioGRID) [PMID 35944360]; ELOB (BioGRID) [PMID 33853758, 35944360]; ELOC (BioGRID) [PMID 35944360].
ZRANB1 interacts with ELOF1 (BioGRID) [PMID 35944360]; ELOVL1 (BioGRID) [PMID 35944360]; ELOVL2 (BioGRID) [PMID 35944360]; ELOVL5 (BioGRID) [PMID 35944360]; ELP1 (BioGRID) [PMID 33853758, 35944360]; ELP2 (BioGRID) [PMID 35944360]; ELP3 (BioGRID) [PMID 35944360]; EMC1 (BioGRID) [PMID 35944360]; EMC2 (BioGRID) [PMID 35944360]; EMC7 (BioGRID) [PMID 35944360]; EMD (BioGRID) [PMID 35944360]; EMG1 (BioGRID) [PMID 35944360]; EML4 (BioGRID) [PMID 35944360]; ENAH (BioGRID) [PMID 35944360]; ENKD1 (IntAct/BioGRID) [PMID 32296183]; ENO1 (BioGRID) [PMID 35944360]; ENO2 (BioGRID) [PMID 35944360]; ENOPH1 (BioGRID) [PMID 35944360]; ENPP1 (BioGRID) [PMID 35944360]; ENSA (BioGRID) [PMID 35944360]; ENTPD5 (BioGRID) [PMID 35944360]; ENY2 (BioGRID) [PMID 35944360]; EP300 (BioGRID) [PMID 35944360]; EPB41 (BioGRID) [PMID 35944360]; EPB41L2 (BioGRID) [PMID 35944360].
ZRANB1 interacts with EPB41L4B (BioGRID) [PMID 35944360]; EPB41L5 (BioGRID) [PMID 35944360]; EPCAM (BioGRID) [PMID 35944360]; EPHA1 (BioGRID) [PMID 35944360]; EPHA2 (BioGRID) [PMID 35944360]; EPHX1 (BioGRID) [PMID 35944360]; EPM2A (BioGRID) [PMID 35944360]; EPM2AIP1 (BioGRID) [PMID 35944360]; EPRS1 (BioGRID) [PMID 35944360]; EPS15 (BioGRID) [PMID 35944360]; EPS15L1 (BioGRID) [PMID 35944360]; EPS8 (BioGRID) [PMID 35944360]; EPS8L2 (BioGRID) [PMID 35944360]; EPS8L3 (BioGRID) [PMID 35944360]; ERAL1 (BioGRID) [PMID 33853758, 35944360]; ERAP1 (BioGRID) [PMID 35944360]; ERBIN (BioGRID) [PMID 35944360]; ERC1 (BioGRID) [PMID 35944360]; ERCC3 (BioGRID) [PMID 35944360]; ERCC5 (BioGRID) [PMID 35944360]; ERCC6 (BioGRID) [PMID 35944360]; ERF (IntAct/BioGRID) [PMID 32296183, 35944360]; ERH (BioGRID) [PMID 35944360]; ERICH1 (BioGRID) [PMID 35944360]; ERLEC1 (BioGRID) [PMID 35944360].
ZRANB1 interacts with ERLIN1 (BioGRID) [PMID 35944360]; ERMP1 (BioGRID) [PMID 35944360]; ERO1A (BioGRID) [PMID 35944360]; ERP29 (BioGRID) [PMID 35944360]; ERP44 (BioGRID) [PMID 35944360]; ESCO2 (BioGRID) [PMID 35944360]; ESD (BioGRID) [PMID 35944360]; ESF1 (BioGRID) [PMID 35944360]; ESPN (BioGRID) [PMID 35944360]; ESS2 (BioGRID) [PMID 35944360]; ESYT1 (BioGRID) [PMID 35944360]; ESYT2 (BioGRID) [PMID 35944360]; ETF1 (BioGRID) [PMID 35944360]; ETFA (BioGRID) [PMID 35944360]; ETFB (BioGRID) [PMID 35944360]; ETHE1 (BioGRID) [PMID 35944360]; EWSR1 (BioGRID) [PMID 35944360]; EXD2 (BioGRID) [PMID 35944360]; EXOC1 (BioGRID) [PMID 35944360]; EXOC2 (BioGRID) [PMID 35944360]; EXOC4 (BioGRID) [PMID 35944360]; EXOC5 (BioGRID) [PMID 35944360]; EXOC6 (BioGRID) [PMID 35944360]; EXOC7 (BioGRID) [PMID 35944360]; EXOSC1 (BioGRID) [PMID 35944360].
ZRANB1 interacts with EXOSC10 (BioGRID) [PMID 35944360]; EXOSC2 (BioGRID) [PMID 35944360]; EXOSC3 (BioGRID) [PMID 35944360]; EXOSC4 (BioGRID) [PMID 35944360]; EXOSC5 (BioGRID) [PMID 35944360]; EXOSC6 (BioGRID) [PMID 35944360]; EXOSC7 (BioGRID) [PMID 35944360]; EXOSC8 (BioGRID) [PMID 35944360]; EXOSC9 (BioGRID) [PMID 35944360]; EZH2 (BioGRID) [PMID 29669287]; EZR (BioGRID) [PMID 35944360]; F10 (BioGRID) [PMID 35944360]; F2 (BioGRID) [PMID 35944360]; FABP1 (BioGRID) [PMID 35944360]; FABP5 (BioGRID) [PMID 35944360]; FADD (BioGRID) [PMID 35944360]; FAF2 (BioGRID) [PMID 35944360]; FAH (BioGRID) [PMID 35944360]; FAIM (IntAct/BioGRID) [PMID 32296183]; FAM107B (BioGRID) [PMID 35944360]; FAM120A (BioGRID) [PMID 35944360]; FAM124B (IntAct/BioGRID) [PMID 32296183]; FAM131B (BioGRID) [PMID 35944360]; FAM133B (BioGRID) [PMID 35944360]; FAM136A (BioGRID) [PMID 35944360].
ZRANB1 interacts with FAM161A (IntAct/BioGRID) [PMID 32296183]; FAM161B (IntAct/BioGRID) [PMID 32296183]; FAM162A (BioGRID) [PMID 35944360]; FAM169A (BioGRID) [PMID 35944360]; FAM193A (BioGRID) [PMID 35944360]; FAM193B (BioGRID) [PMID 35944360]; FAM204A (BioGRID) [PMID 35944360]; FAM32A (BioGRID) [PMID 35944360]; FAM3C (BioGRID) [PMID 35944360]; FAM50A (BioGRID) [PMID 35944360]; FAM50B (IntAct/BioGRID) [PMID 32296183]; FAM76A (BioGRID) [PMID 35944360]; FAM76B (BioGRID) [PMID 35944360]; FAM83G (BioGRID) [PMID 35944360]; FAM91A1 (BioGRID) [PMID 35944360]; FAM98A (BioGRID) [PMID 35944360]; FAM98B (BioGRID) [PMID 35944360]; FANCD2 (BioGRID) [PMID 35944360]; FANCI (BioGRID) [PMID 33853758]; FARP1 (BioGRID) [PMID 35944360]; FARP2 (BioGRID) [PMID 35944360]; FARS2 (IntAct/BioGRID) [PMID 32296183, 35944360]; FARSA (BioGRID) [PMID 35944360]; FARSB (BioGRID) [PMID 33853758, 35944360]; FASN (BioGRID) [PMID 35944360].
ZRANB1 interacts with FASTKD5 (BioGRID) [PMID 35944360]; FAT1 (BioGRID) [PMID 35944360]; FAU (BioGRID) [PMID 35944360]; FBL (BioGRID) [PMID 35944360]; FBLL1 (BioGRID) [PMID 35944360]; FBXO2 (BioGRID) [PMID 35944360]; FBXO21 (BioGRID) [PMID 35944360]; FBXO22 (BioGRID) [PMID 35944360]; FBXO3 (BioGRID) [PMID 33853758]; FBXO30 (BioGRID) [PMID 35944360]; FBXO31 (BioGRID) [PMID 35944360]; FBXO7 (BioGRID) [PMID 35944360]; FBXW11 (IntAct/BioGRID) [PMID 19615732, 33853758, 35944360]; FBXW4 (BioGRID) [PMID 35944360]; FCF1 (BioGRID) [PMID 35944360]; FDFT1 (BioGRID) [PMID 35944360]; FDPS (BioGRID) [PMID 35944360]; FDXR (BioGRID) [PMID 35944360]; FECH (BioGRID) [PMID 35944360]; FEN1 (BioGRID) [PMID 35944360]; FERMT2 (BioGRID) [PMID 35944360]; FGA (BioGRID) [PMID 35944360]; FGB (BioGRID) [PMID 35944360]; FGFR1OP2 (IntAct/BioGRID) [PMID 19615732, 33853758]; FGG (BioGRID) [PMID 35944360].
ZRANB1 interacts with FGL1 (BioGRID) [PMID 35944360]; FH (BioGRID) [PMID 35944360]; FHIP1B (BioGRID) [PMID 35944360]; FHL3 (BioGRID) [PMID 35944360]; FICD (BioGRID) [PMID 35944360]; FILIP1 (BioGRID) [PMID 35944360]; FILIP1L (BioGRID) [PMID 35944360]; FIP1L1 (BioGRID) [PMID 35944360]; FKBP1A (BioGRID) [PMID 35944360]; FKBP2 (BioGRID) [PMID 35944360]; FKBP3 (BioGRID) [PMID 35944360]; FKBP4 (BioGRID) [PMID 35944360]; FKBP5 (BioGRID) [PMID 35944360]; FKBP8 (BioGRID) [PMID 35944360]; FLG (BioGRID) [PMID 35944360]; FLG2 (BioGRID) [PMID 35944360]; FLII (BioGRID) [PMID 35944360]; FLNA (BioGRID) [PMID 35944360]; FLNB (BioGRID) [PMID 35944360]; FLVCR1 (BioGRID) [PMID 35944360]; FLYWCH1 (BioGRID) [PMID 35944360]; FMNL2 (BioGRID) [PMID 35944360]; FMR1 (BioGRID) [PMID 35944360]; FN1 (BioGRID) [PMID 35944360]; FN3K (BioGRID) [PMID 35944360].
ZRANB1 interacts with FN3KRP (BioGRID) [PMID 35944360]; FNBP4 (BioGRID) [PMID 35944360]; FNDC11 (IntAct/BioGRID) [PMID 32296183]; FNDC3A (BioGRID) [PMID 35944360]; FNDC3B (BioGRID) [PMID 35944360]; FOCAD (BioGRID) [PMID 35944360]; FOXA1 (BioGRID) [PMID 35944360]; FOXA2 (BioGRID) [PMID 35944360]; FOXK1 (BioGRID) [PMID 35944360]; FOXP1 (BioGRID) [PMID 35944360]; FOXP4 (BioGRID) [PMID 35944360]; FOXRED1 (BioGRID) [PMID 35944360]; FRA10AC1 (BioGRID) [PMID 35944360]; FRAS1 (BioGRID) [PMID 35944360]; FRG1 (BioGRID) [PMID 35944360]; FSCN1 (BioGRID) [PMID 35944360]; FTCD (BioGRID) [PMID 35944360]; FTSJ3 (BioGRID) [PMID 35944360]; FUBP1 (BioGRID) [PMID 35944360]; FUBP3 (BioGRID) [PMID 35944360]; FUS (BioGRID) [PMID 35944360]; FXR1 (BioGRID) [PMID 35944360]; FYCO1 (BioGRID) [PMID 35944360]; G3BP1 (BioGRID) [PMID 35944360]; G3BP2 (BioGRID) [PMID 35944360].
ZRANB1 interacts with G6PC3 (BioGRID) [PMID 35944360]; G6PD (BioGRID) [PMID 35944360]; GAA (BioGRID) [PMID 35944360]; GADD45GIP1 (IntAct/BioGRID) [PMID 32296183, 35944360]; GAK (BioGRID) [PMID 35944360]; GALE (BioGRID) [PMID 35944360]; GALK1 (BioGRID) [PMID 35944360]; GALNT2 (BioGRID) [PMID 35944360]; GAMT (BioGRID) [PMID 35944360]; GANAB (BioGRID) [PMID 35944360]; GAPDH (BioGRID) [PMID 35944360]; GAPVD1 (BioGRID) [PMID 35944360]; GAR1 (BioGRID) [PMID 35944360]; GARS1 (BioGRID) [PMID 35944360]; GART (BioGRID) [PMID 35944360]; GAS2 (BioGRID) [PMID 35944360]; GAS2L2 (IntAct/BioGRID) [PMID 32296183]; GAS2L3 (BioGRID) [PMID 35944360]; GATA4 (BioGRID) [PMID 35944360]; GATA6 (BioGRID) [PMID 35944360]; GATAD1 (BioGRID) [PMID 35944360]; GATAD2A (BioGRID) [PMID 35944360]; GATAD2B (BioGRID) [PMID 35944360]; GATD3 (BioGRID) [PMID 35944360]; GBE1 (BioGRID) [PMID 35944360].
ZRANB1 interacts with GBF1 (BioGRID) [PMID 35944360]; GBP1 (BioGRID) [PMID 35944360]; GCAT (BioGRID) [PMID 35944360]; GCC2 (IntAct/BioGRID) [PMID 19615732, 33853758, 35944360]; GCDH (BioGRID) [PMID 35944360]; GCFC2 (BioGRID) [PMID 35944360]; GCLC (BioGRID) [PMID 33853758, 35944360]; GCN1 (BioGRID) [PMID 35944360]; GDI2 (BioGRID) [PMID 35944360]; GEM (IntAct/BioGRID) [PMID 32296183]; GEMIN5 (BioGRID) [PMID 35944360]; GEN1 (BioGRID) [PMID 35944360]; GFM1 (BioGRID) [PMID 35944360]; GFPT1 (BioGRID) [PMID 35944360]; GGCT (BioGRID) [PMID 35944360]; GGCX (BioGRID) [PMID 35944360]; GIGYF2 (BioGRID) [PMID 35944360]; GIPC2 (BioGRID) [PMID 35944360]; GIT2 (BioGRID) [PMID 35944360]; GJB1 (BioGRID) [PMID 35944360]; GKAP1 (BioGRID) [PMID 35944360]; GLB1 (BioGRID) [PMID 33853758, 35944360]; GLDC (BioGRID) [PMID 35944360]; GLG1 (BioGRID) [PMID 35944360]; GLI1 (BioGRID) [PMID 35944360].
ZRANB1 interacts with GLIS2 (IntAct/BioGRID) [PMID 32296183]; GLO1 (BioGRID) [PMID 35944360]; GLRX (BioGRID) [PMID 35944360]; GLRX2 (BioGRID) [PMID 35944360]; GLRX3 (BioGRID) [PMID 35944360]; GLS (BioGRID) [PMID 35944360]; GLT8D1 (BioGRID) [PMID 35944360]; GLUD1 (BioGRID) [PMID 35944360]; GLUL (BioGRID) [PMID 35944360]; GLYR1 (BioGRID) [PMID 35944360]; GMDS (BioGRID) [PMID 35944360]; GMFG (BioGRID) [PMID 35944360]; GMPPA (BioGRID) [PMID 35944360]; GMPR2 (BioGRID) [PMID 35944360]; GMPS (BioGRID) [PMID 35944360]; GNA13 (BioGRID) [PMID 35944360]; GNA14 (BioGRID) [PMID 35944360]; GNAI2 (BioGRID) [PMID 35944360]; GNAI3 (BioGRID) [PMID 35944360]; GNAS (BioGRID) [PMID 35944360]; GNB1 (BioGRID) [PMID 35944360]; GNB2 (BioGRID) [PMID 35944360]; GNE (BioGRID) [PMID 33853758]; GNG2 (BioGRID) [PMID 35944360]; GNG5 (BioGRID) [PMID 35944360].
ZRANB1 interacts with GNL1 (BioGRID) [PMID 35944360]; GNL2 (BioGRID) [PMID 35944360]; GNL3 (BioGRID) [PMID 35944360]; GNL3L (BioGRID) [PMID 35944360]; GNPDA1 (BioGRID) [PMID 35944360]; GNPNAT1 (BioGRID) [PMID 35944360]; GNS (BioGRID) [PMID 35944360]; GOLGA1 (BioGRID) [PMID 35944360]; GOLGA2 (BioGRID) [PMID 35944360]; GOLGA5 (BioGRID) [PMID 35944360]; GOLIM4 (BioGRID) [PMID 35944360]; GOLM2 (BioGRID) [PMID 35944360]; GOLPH3 (BioGRID) [PMID 35944360]; GORASP2 (BioGRID) [PMID 35944360]; GOSR1 (BioGRID) [PMID 35944360]; GOSR2 (BioGRID) [PMID 35944360]; GPALPP1 (BioGRID) [PMID 35944360]; GPAM (BioGRID) [PMID 35944360]; GPANK1 (IntAct/BioGRID) [PMID 32296183]; GPATCH1 (BioGRID) [PMID 35944360]; GPATCH2 (BioGRID) [PMID 35944360]; GPATCH4 (BioGRID) [PMID 35944360]; GPATCH8 (BioGRID) [PMID 35944360]; GPBP1 (BioGRID) [PMID 35944360]; GPBP1L1 (BioGRID) [PMID 35944360].
ZRANB1 interacts with GPD1 (BioGRID) [PMID 35944360]; GPHN (BioGRID) [PMID 35944360]; GPKOW (IntAct/BioGRID) [PMID 32296183, 35944360]; GPN1 (BioGRID) [PMID 35944360]; GPN3 (BioGRID) [PMID 35944360]; GPS1 (BioGRID) [PMID 35944360]; GPT2 (BioGRID) [PMID 35944360]; GPX1 (BioGRID) [PMID 33853758]; GRB2 (BioGRID) [PMID 35944360]; GRB7 (BioGRID) [PMID 35944360]; GREB1 (BioGRID) [PMID 35944360]; GRHPR (BioGRID) [PMID 35944360]; GRID2 (BioGRID) [PMID 35944360]; GRIPAP1 (BioGRID) [PMID 35944360]; GRN (BioGRID) [PMID 35944360]; GRPEL1 (BioGRID) [PMID 35944360]; GRSF1 (BioGRID) [PMID 35944360]; GRWD1 (BioGRID) [PMID 35944360]; GSK3B (BioGRID) [PMID 35944360]; GSN (BioGRID) [PMID 35944360]; GSPT1 (BioGRID) [PMID 35944360]; GSPT2 (BioGRID) [PMID 35944360]; GSTA2 (BioGRID) [PMID 35944360]; GSTK1 (BioGRID) [PMID 35944360]; GSTM3 (BioGRID) [PMID 35944360].
ZRANB1 interacts with GSTO1 (BioGRID) [PMID 35944360]; GSTT1 (BioGRID) [PMID 35944360]; GSTZ1 (BioGRID) [PMID 35944360]; GTF2B (BioGRID) [PMID 35944360]; GTF2E1 (BioGRID) [PMID 35944360]; GTF2E2 (BioGRID) [PMID 35944360]; GTF2F1 (BioGRID) [PMID 35944360]; GTF2F2 (BioGRID) [PMID 35944360]; GTF2H1 (BioGRID) [PMID 35944360]; GTF2H2 (BioGRID) [PMID 35944360]; GTF2H2C (BioGRID) [PMID 35944360]; GTF2H2C_2 (BioGRID) [PMID 35944360]; GTF2I (BioGRID) [PMID 35944360]; GTF3C1 (BioGRID) [PMID 35944360]; GTF3C2 (BioGRID) [PMID 35944360]; GTF3C3 (BioGRID) [PMID 35944360]; GTF3C4 (BioGRID) [PMID 35944360]; GTF3C5 (BioGRID) [PMID 35944360]; GTPBP1 (BioGRID) [PMID 35944360]; GTPBP10 (BioGRID) [PMID 35944360]; GTPBP3 (BioGRID) [PMID 35944360]; GTPBP4 (BioGRID) [PMID 35944360]; GTPBP6 (BioGRID) [PMID 35944360]; GTPBP8 (BioGRID) [PMID 35944360]; GUCD1 (BioGRID) [PMID 35944360].
ZRANB1 interacts with GUF1 (BioGRID) [PMID 35944360]; GXYLT1 (BioGRID) [PMID 35944360]; H1-0 (BioGRID) [PMID 35944360]; H1-10 (BioGRID) [PMID 35944360]; H1-2 (BioGRID) [PMID 35944360]; H1-3 (BioGRID) [PMID 35944360]; H1-4 (BioGRID) [PMID 35944360]; H1-5 (BioGRID) [PMID 35944360]; H2AC12 (BioGRID) [PMID 35944360]; H2AC20 (BioGRID) [PMID 35944360]; H2AC21 (BioGRID) [PMID 35944360]; H2AC25 (BioGRID) [PMID 35944360]; H2AX (BioGRID) [PMID 35944360]; H2AZ2 (BioGRID) [PMID 35944360]; H2BC11 (BioGRID) [PMID 35944360]; H2BC12L (BioGRID) [PMID 35944360]; H3C1 (BioGRID) [PMID 35944360]; H3C10 (BioGRID) [PMID 35944360]; H3C11 (BioGRID) [PMID 35944360]; H3C12 (BioGRID) [PMID 35944360]; H3C13 (BioGRID) [PMID 35944360]; H3C14 (BioGRID) [PMID 35944360]; H3C15 (BioGRID) [PMID 35944360]; H3C2 (BioGRID) [PMID 35944360]; H3C3 (BioGRID) [PMID 35944360].
ZRANB1 interacts with H3C4 (BioGRID) [PMID 35944360]; H3C6 (BioGRID) [PMID 35944360]; H3C7 (BioGRID) [PMID 35944360]; H3C8 (BioGRID) [PMID 35944360]; H4C1 (BioGRID) [PMID 35944360]; H4C11 (BioGRID) [PMID 35944360]; H4C12 (BioGRID) [PMID 35944360]; H4C13 (BioGRID) [PMID 35944360]; H4C14 (BioGRID) [PMID 35944360]; H4C15 (BioGRID) [PMID 35944360]; H4C16 (BioGRID) [PMID 35944360]; H4C2 (BioGRID) [PMID 35944360]; H4C3 (BioGRID) [PMID 35944360]; H4C4 (BioGRID) [PMID 35944360]; H4C5 (BioGRID) [PMID 35944360]; H4C6 (BioGRID) [PMID 35944360]; H4C8 (BioGRID) [PMID 35944360]; H4C9 (BioGRID) [PMID 35944360]; HABP4 (BioGRID) [PMID 35944360]; HACD3 (BioGRID) [PMID 35944360]; HACE1 (BioGRID) [PMID 35944360]; HADH (BioGRID) [PMID 35944360]; HADHA (BioGRID) [PMID 35944360]; HADHB (BioGRID) [PMID 35944360]; HAGH (BioGRID) [PMID 35944360].
ZRANB1 interacts with HAT1 (BioGRID) [PMID 35944360]; HAUS2 (BioGRID) [PMID 35944360]; HAUS3 (BioGRID) [PMID 35944360]; HAUS5 (BioGRID) [PMID 33853758, 35944360]; HAUS6 (BioGRID) [PMID 35944360]; HAUS8 (BioGRID) [PMID 35944360]; HAX1 (BioGRID) [PMID 35944360]; HBA1 (BioGRID) [PMID 35944360]; HBA2 (BioGRID) [PMID 35944360]; HBB (BioGRID) [PMID 35944360]; HBS1L (BioGRID) [PMID 35944360]; HCFC1 (BioGRID) [PMID 35944360]; HDAC1 (BioGRID) [PMID 35944360]; HDAC2 (BioGRID) [PMID 35944360]; HDAC6 (BioGRID) [PMID 35944360]; HDAC8 (BioGRID) [PMID 35944360]; HDGF (BioGRID) [PMID 35944360]; HDGFL2 (BioGRID) [PMID 35944360]; HDLBP (BioGRID) [PMID 35944360]; HEATR3 (BioGRID) [PMID 35944360]; HEATR5A (BioGRID) [PMID 35944360]; HEATR5B (BioGRID) [PMID 35944360]; HECTD1 (IntAct/BioGRID) [PMID 19615732, 23277359, 33711283, 33853758, 35944360]; HECTD3 (BioGRID) [PMID 33853758]; HECW2 (BioGRID) [PMID 33853758].
ZRANB1 interacts with HELLS (BioGRID) [PMID 35944360]; HELZ (BioGRID) [PMID 33853758]; HERC2 (IntAct/BioGRID) [PMID 19615732, 33853758]; HEXB (BioGRID) [PMID 35944360]; HEXIM1 (BioGRID) [PMID 35944360]; HEXIM2 (BioGRID) [PMID 35944360]; HGD (BioGRID) [PMID 35944360]; HGS (BioGRID) [PMID 35944360]; HIBCH (BioGRID) [PMID 35944360]; HIF1AN (BioGRID) [PMID 33853758]; HIGD1A (BioGRID) [PMID 35944360]; HIGD2A (BioGRID) [PMID 35944360]; HINT1 (BioGRID) [PMID 35944360]; HINT2 (BioGRID) [PMID 35944360]; HIP1R (BioGRID) [PMID 35944360]; HIRIP3 (BioGRID) [PMID 35944360]; HK2 (BioGRID) [PMID 35944360]; HKDC1 (BioGRID) [PMID 35944360]; HLA-A (BioGRID) [PMID 35944360]; HLA-C (BioGRID) [PMID 35944360]; HLTF (BioGRID) [PMID 35944360]; HM13 (BioGRID) [PMID 35944360]; HMCES (BioGRID) [PMID 35944360]; HMGA1 (BioGRID) [PMID 35944360]; HMGA2 (BioGRID) [PMID 35944360].
ZRANB1 interacts with HMGB1 (BioGRID) [PMID 35944360]; HMGB2 (BioGRID) [PMID 35944360]; HMGB3 (BioGRID) [PMID 35944360]; HMGCS1 (BioGRID) [PMID 35944360]; HMGN1 (BioGRID) [PMID 35944360]; HMGN2 (BioGRID) [PMID 35944360]; HMGN3 (BioGRID) [PMID 35944360]; HMGN4 (BioGRID) [PMID 35944360]; HMGXB4 (BioGRID) [PMID 35944360]; HMOX2 (BioGRID) [PMID 35944360]; HNF1A (BioGRID) [PMID 35944360]; HNF4A (BioGRID) [PMID 35944360]; HNMT (BioGRID) [PMID 35944360]; HNRNPA0 (BioGRID) [PMID 35944360]; HNRNPA1 (BioGRID) [PMID 35944360]; HNRNPA2B1 (BioGRID) [PMID 35944360]; HNRNPA3 (BioGRID) [PMID 35944360]; HNRNPAB (BioGRID) [PMID 35944360]; HNRNPC (BioGRID) [PMID 35944360]; HNRNPD (BioGRID) [PMID 35944360]; HNRNPDL (BioGRID) [PMID 35944360]; HNRNPF (BioGRID) [PMID 35944360]; HNRNPH1 (BioGRID) [PMID 35944360]; HNRNPH2 (BioGRID) [PMID 35944360]; HNRNPH3 (BioGRID) [PMID 35944360].
ZRANB1 interacts with HNRNPK (BioGRID) [PMID 35944360]; HNRNPL (BioGRID) [PMID 28611215, 35944360]; HNRNPLL (BioGRID) [PMID 35944360]; HNRNPM (BioGRID) [PMID 35944360]; HNRNPR (BioGRID) [PMID 35944360]; HNRNPU (BioGRID) [PMID 35944360]; HNRNPUL1 (BioGRID) [PMID 35944360]; HNRNPUL2 (BioGRID) [PMID 35944360]; HOOK1 (BioGRID) [PMID 35944360]; HOOK2 (BioGRID) [PMID 35944360]; HOOK3 (BioGRID) [PMID 35944360]; HOXA4 (BioGRID) [PMID 35944360]; HOXA5 (BioGRID) [PMID 35944360]; HOXB5 (IntAct/BioGRID) [PMID 32296183]; HOXC8 (IntAct/BioGRID) [PMID 32296183]; HOXD4 (BioGRID) [PMID 35944360]; HP (BioGRID) [PMID 35944360]; HP1BP3 (BioGRID) [PMID 35944360]; HPF1 (BioGRID) [PMID 35944360]; HPRT1 (BioGRID) [PMID 35944360]; HPX (BioGRID) [PMID 35944360]; HRNR (BioGRID) [PMID 35944360]; HS2ST1 (BioGRID) [PMID 35944360]; HSD17B10 (BioGRID) [PMID 35944360]; HSD17B11 (BioGRID) [PMID 35944360].
ZRANB1 interacts with HSD17B12 (BioGRID) [PMID 35944360]; HSD17B4 (BioGRID) [PMID 35944360]; HSD17B7 (BioGRID) [PMID 35944360]; HSDL2 (BioGRID) [PMID 35944360]; HSF5 (BioGRID) [PMID 35944360]; HSP90AA1 (BioGRID) [PMID 35944360]; HSP90AB1 (BioGRID) [PMID 35944360]; HSP90AB2P (BioGRID) [PMID 35944360]; HSP90AB4P (BioGRID) [PMID 35944360]; HSP90B1 (BioGRID) [PMID 35944360]; HSPA14 (BioGRID) [PMID 35944360]; HSPA1A (BioGRID) [PMID 35944360]; HSPA1B (BioGRID) [PMID 35944360]; HSPA4 (BioGRID) [PMID 35944360]; HSPA4L (BioGRID) [PMID 35944360]; HSPA5 (BioGRID) [PMID 35944360]; HSPA6 (BioGRID) [PMID 35944360]; HSPA7 (BioGRID) [PMID 35944360]; HSPA8 (BioGRID) [PMID 35944360]; HSPA9 (BioGRID) [PMID 35944360]; HSPB1 (BioGRID) [PMID 35944360]; HSPBP1 (BioGRID) [PMID 35944360]; HSPD1 (BioGRID) [PMID 35944360]; HSPE1 (BioGRID) [PMID 35944360]; HSPE1-MOB4 (BioGRID) [PMID 35944360].
ZRANB1 interacts with HSPH1 (BioGRID) [PMID 35944360]; HTATSF1 (BioGRID) [PMID 35944360]; HTRA2 (BioGRID) [PMID 33853758, 35944360]; HTT (BioGRID) [PMID 35944360]; HUWE1 (BioGRID) [PMID 35944360]; HYCC1 (BioGRID) [PMID 35944360]; HYCC2 (BioGRID) [PMID 35944360]; HYOU1 (BioGRID) [PMID 33853758, 35944360]; IARS1 (BioGRID) [PMID 35944360]; IARS2 (BioGRID) [PMID 35944360]; IBA57 (BioGRID) [PMID 35944360]; ICAM1 (BioGRID) [PMID 35944360]; IDE (BioGRID) [PMID 35944360]; IDH1 (BioGRID) [PMID 35944360]; IDH2 (BioGRID) [PMID 35944360]; IDH3A (BioGRID) [PMID 35944360]; IDH3B (BioGRID) [PMID 35944360]; IDI1 (BioGRID) [PMID 35944360]; IFRD1 (BioGRID) [PMID 35944360]; IGF2 (BioGRID) [PMID 35944360]; IGF2BP1 (BioGRID) [PMID 35944360]; IGF2BP2 (BioGRID) [PMID 35944360]; IGF2BP3 (BioGRID) [PMID 35944360]; IGF2R (BioGRID) [PMID 35944360]; IGFBP1 (BioGRID) [PMID 35944360].
ZRANB1 interacts with IK (BioGRID) [PMID 35944360]; IKBIP (BioGRID) [PMID 35944360]; IKBKG (BioGRID) [PMID 33853758, 35944360]; IL16 (IntAct/BioGRID) [PMID 32296183]; IL17D (BioGRID) [PMID 35944360]; ILF2 (BioGRID) [PMID 35944360]; ILF3 (BioGRID) [PMID 35944360]; ILK (BioGRID) [PMID 35944360]; ILKAP (BioGRID) [PMID 35944360]; ILVBL (BioGRID) [PMID 35944360]; IMMT (BioGRID) [PMID 35944360]; IMP3 (BioGRID) [PMID 35944360]; IMP4 (BioGRID) [PMID 35944360]; IMPA1 (BioGRID) [PMID 35944360]; IMPDH1 (BioGRID) [PMID 35944360]; IMPDH2 (BioGRID) [PMID 35944360]; INAVA (BioGRID) [PMID 35944360]; INCENP (BioGRID) [PMID 35944360]; INF2 (BioGRID) [PMID 35944360]; ING1 (BioGRID) [PMID 35944360]; INIP (BioGRID) [PMID 35944360]; INO80 (BioGRID) [PMID 35944360]; INO80B (IntAct/BioGRID) [PMID 32296183, 35944360]; INTS12 (BioGRID) [PMID 35944360]; INTS13 (BioGRID) [PMID 35944360].
ZRANB1 interacts with INTS6 (BioGRID) [PMID 35944360]; IP6K3 (IntAct/BioGRID) [PMID 32296183]; IPO11 (BioGRID) [PMID 35944360]; IPO4 (BioGRID) [PMID 35944360]; IPO5 (BioGRID) [PMID 35944360]; IPO7 (BioGRID) [PMID 35944360]; IPO8 (BioGRID) [PMID 35944360]; IPO9 (BioGRID) [PMID 35944360]; IQCB1 (BioGRID) [PMID 33853758]; IQGAP1 (BioGRID) [PMID 35944360]; IQGAP2 (BioGRID) [PMID 35944360]; IQGAP3 (BioGRID) [PMID 35944360]; IQSEC1 (BioGRID) [PMID 35944360]; IQSEC2 (BioGRID) [PMID 35944360]; IQUB (IntAct/BioGRID) [PMID 32296183]; IRF2 (BioGRID) [PMID 35944360]; IRF2BP1 (BioGRID) [PMID 35944360]; IRF2BP2 (BioGRID) [PMID 35944360]; IRS1 (BioGRID) [PMID 35944360]; ISCU (BioGRID) [PMID 35944360]; ISG20L2 (BioGRID) [PMID 35944360]; ISOC2 (BioGRID) [PMID 35944360]; ISY1 (BioGRID) [PMID 35944360]; ITCH (BioGRID) [PMID 35944360]; ITGA2 (BioGRID) [PMID 35944360].
ZRANB1 interacts with ITGA6 (BioGRID) [PMID 35944360]; ITGAV (BioGRID) [PMID 35944360]; ITGB1 (BioGRID) [PMID 35944360]; ITGB5 (BioGRID) [PMID 35944360]; ITIH2 (BioGRID) [PMID 35944360]; ITIH3 (BioGRID) [PMID 35944360]; ITIH4 (BioGRID) [PMID 35944360]; ITPA (BioGRID) [PMID 35944360]; ITPKA (BioGRID) [PMID 35944360]; ITPR2 (BioGRID) [PMID 33853758, 35944360]; ITSN1 (BioGRID) [PMID 35944360]; ITSN2 (BioGRID) [PMID 35944360]; IVNS1ABP (BioGRID) [PMID 35944360]; IWS1 (BioGRID) [PMID 35944360]; JAG1 (BioGRID) [PMID 35944360]; JAGN1 (BioGRID) [PMID 35944360]; JAK1 (BioGRID) [PMID 33853758, 35944360]; JMJD1C (BioGRID) [PMID 35944360]; JMJD6 (BioGRID) [PMID 35944360]; JMY (BioGRID) [PMID 35944360]; JPT2 (BioGRID) [PMID 35944360]; JRK (IntAct/BioGRID) [PMID 32296183]; JUP (BioGRID) [PMID 35944360]; KANK1 (BioGRID) [PMID 35944360]; KANK2 (IntAct/BioGRID) [PMID 32296183].